condensed chromosome
Mus musculus, Gene Ontology annotations

A highly compacted molecule of DNA and associated proteins resulting in a cytologically distinct structure.

Identifier: GO:0000793
Parent terms: is a chromosome
Child terms with annotated genes: condensed chromosome, centromeric region (170); condensed nuclear chromosome (120); Smc5-Smc6 complex (8)
Aspect: cellular component
Evidence codes: IBA biological aspect of ancestor; IDA direct assay; IEA electronic annotation; IMP mutant phenotype; ISO sequence orthology; ISS sequence or structural similarity

Genes annotated directly (36):
- Akap8 (A kinase anchor protein 8): located in, IDA PMID:12082153; ISO
- Aurkc (aurora kinase C): located in, ISS; ISO
- Banf1 (BAF nuclear assembly factor 1): is active in, IBA; IEA; ISO | located in, ISO; IEA
- Banf2 (BANF family member 2): is active in, IBA
- Baz1b (bromodomain adjacent to zinc finger domain, 1B): located in, IDA PMID:11980720
- Brca1 (breast cancer 1, early onset): located in, IDA (part of spermatocyte; part of testis) PMID:12913077
- Cdca2 (cell division cycle associated 2): is active in, IBA
- Cdk2 (cyclin dependent kinase 2): located in, IDA (part of spermatocyte; part of testis) PMID:17784788
- Champ1 (chromosome alignment maintaining phosphoprotein 1): located in, ISS; IEA; ISO
- Esrrb (estrogen related receptor, beta): located in, IMP PMID:27723719
- Fancd2 (Fanconi anemia, complementation group D2): is active in, IBA | located in, IDA PMID:12913077
- Gcna (germ cell nuclear acidic protein): located in, IDA PMID:31839538; IDA (part of spermatocyte; existence overlaps meiotic M phase; existence overlaps meiotic G2 phase) PMID:31839538
- Gtf2b (general transcription factor IIB): is active in, IDA PMID:24244602
- Hmbs (hydroxymethylbilane synthase): located in, ISO
- Hmgb2 (high mobility group box 2): located in, ISS; IEA; ISO
- L3mbtl1 (L3MBTL1 histone methyl-lysine binding protein): located in, ISS; ISO
- Macroh2a1 (macroH2A.1 histone): located in, IDA PMID:12082075
- Mki67 (antigen identified by monoclonal antibody Ki 67): is active in, IBA; ISO | located in, IDA PMID:12355204
- Mlh1 (mutL homolog 1): located in, IDA PMID:12091911; IDA PMID:12913077; IMP PMID:8673133
- Mlh3 (mutL homolog 3): located in, IDA PMID:12091911
- Msh4 (mutS homolog 4): located in, IDA PMID:10809667
- Ncapd2 (non-SMC condensin I complex, subunit D2): located in, IDA (part of early embryonic cell (metazoa); part of 1-cell stage embryo) PMID:12082153; IDA (part of oocyte; part of germ cell of ovary) PMID:12082153; ISO
- Ncapd3 (non-SMC condensin II complex, subunit D3): located in, IDA (part of oocyte) PMID:21795393
- Ncapg (non-SMC condensin I complex, subunit G): is active in, IBA | located in, IDA (part of oocyte) PMID:21795393
- Ncaph2 (non-SMC condensin II complex, subunit H2): located in, IDA (part of primary oocyte) PMID:21795393
- Nek2 (NIMA (never in mitosis gene a)-related expressed kinase 2): located in, IEA
- Pes1 (pescadillo ribosomal biogenesis factor 1): located in, IDA PMID:12237316
- Rad51 (RAD51 recombinase): located in, IDA PMID:10809667; IDA PMID:12091911; IDA PMID:12591952; IDA PMID:12913077; 2 more
- Rec8 (REC8 meiotic recombination protein): located in, IDA (part of primary oocyte) PMID:21795393
- Rpa1 (replication protein A1): located in, IDA PMID:12091911
- Setmar (SET domain without mariner transposase fusion): colocalizes with, ISO
- Smc2 (structural maintenance of chromosomes 2): is active in, IBA | located in, IDA (part of oocyte) PMID:21795393; IEA; ISO
- Sycp3 (synaptonemal complex protein 3): located in, IDA PMID:10809667; IDA PMID:12091911; IDA PMID:12591952; IDA PMID:17784788; 1 more
- Top2a (topoisomerase (DNA) II alpha): located in, IDA PMID:11835579; IMP (part of primary oocyte) PMID:21795393
- Top3b (topoisomerase (DNA) III beta): located in, IDA PMID:12591952
- Tuba1a (tubulin, alpha 1A): is active in, IDA PMID:24244602

Genes annotated directly: located in, IEA; ISO (5):
Ctcf Hmgb1 Lig4 Rif1 Smarca5

Shown not to apply (1):
- Nanog (Nanog homeobox): located in, IMP PMID:27723719

Further genes annotated to more specific terms (267):
Gm20911, Nup133, Clasp1, Smc1b, Dctn4, Rad9b, Tubg1, Sycp2, Sugt1, Dctn2, Dnmt3l, Cenpi, Xlr5c, Orc2, Mtbp, H3f4, Ska3, Smarce1, Clasp2, Ccnb1, Rad9a, Ahctf1, Zwilch, Xlr3a, Xlr4a,
Apc, Plk5, Cdx2, 4930447C04Rik, Knl1, Prpf4b, Rcc1, Xlr5a, Sgo2b, Ccnb1ip1, Gm1993, Cenpq, Kmt5b, Hnrnpu, Cenpw, Cenpl, Cenpn, Trp53bp1, Plk1, Brd7, Aurkb, Hormad1, Syce1l, Chmp1a, Smc4,
Dynlt3, Gm4297, Nde1, Gm14525, Mei4, Tex12, Chmp7, Pafah1b1, Mis12, Tpr, Aurka, Sycp2l, Incenp, Smc3, Spc25, Hormad2, Kat2b, Gm21996, Nup37, Meaf6, Cenpm, Atf6b, Dctn1, Psmc3ip, Pinx1,
Tex11, Ckap5, Cenpf, Smarcb1, Kash5, Syce2, Cenpt, Cenpa, Rnf212, Add3, Cbx3, Xlr5b, Smarcd2, Lrpprc, Trappc12, Nsmce3, Phf2, Nup85, Bub3, Msh5, Ss18l1, Xlr3c, Chmp4c, Iho1, Chmp5,
Smc1a, Ago3, Ska1, Rad50, Chmp6, Gm29276, Gm21294, Chmp4b, Bub1b, Tex14, Cenpc1, Gm6121, Rassf2, Meikin, Birc5, Chmp2b, Itgb3bp, Ska2, Ndc80, Cenpe, Sgo1, Dync1i1, Sycp1, Spdl1, Knstrn,
Cbx5, Mad1l1, Hspa2, Dynll1, Ncaph, Sin3a, Zfp207, Pmf1, Plk3, Cenph, Gm20890, Chmp1b, Ndel1, Nup43, Nuf2, Gm28510, Gm28102, Dync1li2, Firrm, Hus1b, Xlr, Gm2012, Slx, Nsmce1, Chek1,
Brca2, Gpatch11, P3h4, Cenpo, Rad21l, Cenpk, Spc24, Psen2, Lrwd1, Rnf212b, Fbxo28, Seh1l, Lig3, Spout1, Nup98, Hmg20b, Gm28919, Actl6b, Atrx, Smc6, Actb, Cenpu, Nifk, Syn1, Smarcc1,
Xlr3b, Sun2, Ttn, Topbp1, Mad2l1, Phf10, Nup107, Cenpb, Gm20824, H2ax, Nsmce2, Hus1, Kif18a, Gm2030, Gm29554, Stag3, H1f6, Nsl1, Rrs1, H3f3c, Cdt1, Sgo2a, Kifap3, Gm28961, Ttk,
Dmc1, Xpo1, Rad1, Cenpv, Nup160, Arid2, Ncapg2, Smarcd1, Syce3, Zw10, Mre11a, Crebbp, Gm21095, Blm, Bub1, Nsmce4a, Kat8, Bod1, Polb, Rad21, Anapc16, Dsn1, Hsf1, Smarcc2, Brd4,
Gm29866, Rsph1, Gm5934, Cebpb, Actl6a, Nscme3l, Pbrm1, Mtcl1, Eid3, Syce1, Nol6, Arhgap33os, Cenpx, Gm21117, Psen1, Zwint, Fbxw11, Kat5, Sec13, Rangap1, Zfp276, Cenps, Hjurp, Chmp2a, Kmt5c,
Cdc20, Chmp3, Xlr4b, Smarca4, Gm20820, Ppp1r12a, Kntc1, Shoc1, Kif2c, Fkbp6, Dync1li1, Spag5, Wapl, Cenpp, Plk2, Gm21858, Smc5
